# mod(mdg4) (modifier of mdg4)

Organism: Drosophila melanogaster
Source: TransmiR v3, ChIP-seq

Level 1: binding at a predicted promoter (191):
dme-bantam, dme-let-7, dme-mir-10, dme-mir-100, dme-mir-1001, dme-mir-1003, dme-mir-1004, dme-mir-1005, dme-mir-1006, dme-mir-1007, dme-mir-1009, dme-mir-1010, dme-mir-1012, dme-mir-1013, dme-mir-1015, dme-mir-1016, dme-mir-10404, dme-mir-11, dme-mir-11182, dme-mir-12, dme-mir-125, dme-mir-13a, dme-mir-13b-1, dme-mir-13b-2, dme-mir-14,
dme-mir-184, dme-mir-190, dme-mir-193, dme-mir-210, dme-mir-2279, dme-mir-2281, dme-mir-2282, dme-mir-2283, dme-mir-2489, dme-mir-2491, dme-mir-2492, dme-mir-2493, dme-mir-2494, dme-mir-2495, dme-mir-2496, dme-mir-2498, dme-mir-2500, dme-mir-2501, dme-mir-252, dme-mir-2535b, dme-mir-275, dme-mir-276a, dme-mir-277, dme-mir-278, dme-mir-279,
dme-mir-280, dme-mir-281-1, dme-mir-281-2, dme-mir-282, dme-mir-283, dme-mir-284, dme-mir-289, dme-mir-2a-1, dme-mir-2a-2, dme-mir-2b-1, dme-mir-2b-2, dme-mir-2c, dme-mir-303, dme-mir-304, dme-mir-305, dme-mir-306, dme-mir-307a, dme-mir-308, dme-mir-310, dme-mir-311, dme-mir-312, dme-mir-313, dme-mir-315, dme-mir-317, dme-mir-318,
dme-mir-31b, dme-mir-33, dme-mir-34, dme-mir-3641, dme-mir-3642, dme-mir-3643, dme-mir-3644, dme-mir-3645, dme-mir-375, dme-mir-4908, dme-mir-4910, dme-mir-4911, dme-mir-4912, dme-mir-4913, dme-mir-4914, dme-mir-4915, dme-mir-4918, dme-mir-4919, dme-mir-4939, dme-mir-4940, dme-mir-4941, dme-mir-4942, dme-mir-4943, dme-mir-4944, dme-mir-4945,
dme-mir-4946, dme-mir-4947, dme-mir-4948, dme-mir-4949, dme-mir-4950, dme-mir-4951, dme-mir-4952, dme-mir-4953, dme-mir-4954, dme-mir-4955, dme-mir-4956, dme-mir-4957, dme-mir-4958, dme-mir-4959, dme-mir-4960, dme-mir-4961, dme-mir-4962, dme-mir-4964, dme-mir-4965, dme-mir-4967, dme-mir-4968, dme-mir-4969, dme-mir-4970, dme-mir-4971, dme-mir-4972,
dme-mir-4974, dme-mir-4975, dme-mir-4977, dme-mir-4978, dme-mir-4980, dme-mir-4981, dme-mir-4982, dme-mir-4983, dme-mir-4984, dme-mir-4985, dme-mir-4986, dme-mir-4987, dme-mir-7, dme-mir-79, dme-mir-8, dme-mir-927, dme-mir-929, dme-mir-92a, dme-mir-92b, dme-mir-932, dme-mir-9369, dme-mir-9370, dme-mir-9371, dme-mir-9372, dme-mir-9373,
dme-mir-9374, dme-mir-9375, dme-mir-9376, dme-mir-9377, dme-mir-9378, dme-mir-9379, dme-mir-9380, dme-mir-9381, dme-mir-9382, dme-mir-9383, dme-mir-9384, dme-mir-9388, dme-mir-954, dme-mir-955, dme-mir-965, dme-mir-966, dme-mir-967, dme-mir-969, dme-mir-970, dme-mir-971, dme-mir-972, dme-mir-973, dme-mir-974, dme-mir-980, dme-mir-982,
dme-mir-986, dme-mir-988, dme-mir-989, dme-mir-991, dme-mir-992, dme-mir-993, dme-mir-994, dme-mir-995, dme-mir-996, dme-mir-997, dme-mir-998, dme-mir-999, dme-mir-9b, dme-mir-9c, dme-mir-iab-4, dme-mir-iab-8
